microRNA set: metaphase/anaphase transition of mitotic cell cycle (GO:0007091)
Species: Homo sapiens
Database: miEAA, GO Annotations indirect mature

microRNAs (122):
hsa-let-7b-5p hsa-miR-100-5p hsa-miR-10a-3p hsa-miR-1226-5p hsa-miR-1237-3p hsa-miR-1237-5p hsa-miR-124-3p hsa-miR-1248 hsa-miR-1253 hsa-miR-1266-3p hsa-miR-1283 hsa-miR-145-3p hsa-miR-149-5p hsa-miR-152-3p hsa-miR-15a-5p hsa-miR-15b-5p hsa-miR-16-5p hsa-miR-183-3p hsa-miR-187-5p hsa-miR-18a-3p hsa-miR-1908-5p hsa-miR-193b-3p hsa-miR-195-5p hsa-miR-1976 hsa-miR-204-5p
hsa-miR-211-5p hsa-miR-218-2-3p hsa-miR-221-3p hsa-miR-222-3p hsa-miR-223-3p hsa-miR-24-3p hsa-miR-26b-5p hsa-miR-27a-3p hsa-miR-29a-3p hsa-miR-29b-3p hsa-miR-29c-3p hsa-miR-3074-5p hsa-miR-3126-3p hsa-miR-3128 hsa-miR-3148 hsa-miR-3180 hsa-miR-3180-3p hsa-miR-3196 hsa-miR-32-5p hsa-miR-324-3p hsa-miR-324-5p hsa-miR-328-5p hsa-miR-335-5p hsa-miR-340-5p hsa-miR-34a-5p
hsa-miR-3616-3p hsa-miR-3663-3p hsa-miR-370-3p hsa-miR-3917 hsa-miR-3938 hsa-miR-425-5p hsa-miR-4275 hsa-miR-4279 hsa-miR-4282 hsa-miR-4311 hsa-miR-4452 hsa-miR-4470 hsa-miR-4477b hsa-miR-4488 hsa-miR-4668-3p hsa-miR-4697-5p hsa-miR-4706 hsa-miR-4720-5p hsa-miR-4721 hsa-miR-4749-5p hsa-miR-4755-5p hsa-miR-4777-3p hsa-miR-4777-5p hsa-miR-4799-3p hsa-miR-484
hsa-miR-491-3p hsa-miR-497-3p hsa-miR-5006-3p hsa-miR-501-3p hsa-miR-502-3p hsa-miR-515-5p hsa-miR-5197-3p hsa-miR-519d-5p hsa-miR-519e-5p hsa-miR-539-5p hsa-miR-548aa hsa-miR-548ac hsa-miR-548ap-3p hsa-miR-548bb-3p hsa-miR-548c-3p hsa-miR-548d-3p hsa-miR-548h-3p hsa-miR-548t-3p hsa-miR-548v hsa-miR-548z hsa-miR-5579-5p hsa-miR-5583-3p hsa-miR-5588-5p hsa-miR-5695 hsa-miR-5701
hsa-miR-580-5p hsa-miR-590-3p hsa-miR-6072 hsa-miR-623 hsa-miR-663a hsa-miR-6787-5p hsa-miR-6798-5p hsa-miR-6816-5p hsa-miR-6832-3p hsa-miR-6868-3p hsa-miR-6868-5p hsa-miR-6885-5p hsa-miR-6891-3p hsa-miR-6893-3p hsa-miR-744-5p hsa-miR-767-5p hsa-miR-769-3p hsa-miR-7856-5p hsa-miR-92a-3p hsa-miR-92b-3p hsa-miR-944 hsa-miR-98-5p
